spondyloepimetaphyseal dysplasia, Genevieve-type
Drosophila melanogaster, Alliance of Genome Resources disease annotations

A spondyloepimetaphyseal dysplasia that is characterized by infantile-onset severe developmental delay and skeletal dysplasia, including short stature, premature carpal ossification, platyspondyly, longitudinal metaphyseal striations, and small epiphyses and has material basis in homozygous or compound heterozygous mutation in the NANS gene on chromosome 9q22.

Identifier: DOID:0080576
Synonyms: NANS deficiency; SEMDG; SEMD, Genevieve type
Parent terms: is a autosomal recessive disease; is a spondyloepimetaphyseal dysplasia; is a intellectual disability; is a microcephaly; is a Hirsutism; is a Ataxia
Evidence codes: IEA electronic annotation

Associated genes (1):
- NANS (N-acetylneuraminic acid synthase): implicated via orthology, IEA based on NANS (Hsa)
